Gene list: roc
Species: Homo sapiens
Database: Harmonizome dataset GeneRIF Biological Term Annotations
Set type: biological term
Association: gene-biological term associations from literature-supported statements describing functions of genes
Measurement: association by literature curation

Genes (13):
- AVP (arginine vasopressin)
- CRP (C-reactive protein)
- GH1 (growth hormone 1)
- IL4 (interleukin 4)
- IL5 (interleukin 5)
- LCN2 (lipocalin 2)
- LRRK1 (leucine rich repeat kinase 1)
- LRRK2 (leucine rich repeat kinase 2)
- MCAM (melanoma cell adhesion molecule)
- MMP9 (matrix metallopeptidase 9)
- NME1 (NME/NM23 nucleoside diphosphate kinase 1)
- SNAPIN (SNAP associated protein)
- TRPC6 (transient receptor potential cation channel subfamily C member 6)
